Focal cortical dysplasia
Homo sapiens, DisGeNET, all sources

UMLS: C2938983
Class: Disease or Syndrome

Score 0.1 to 0.3 (4):
- NPRL2 (NPR2 like, GATOR1 complex subunit)
- COL4A1 (collagen type IV alpha 1 chain)
- MTOR (mechanistic target of rapamycin kinase)
- NUP133 (nucleoporin 133)

Score below 0.1, mostly text-mined (40):
DEPDC5 AKT1 DCX PIK3CA PIK3CB PIK3CD PIK3CG TSC2 NPRL3 AGER AKT2 ATP1B2 BDNF BMP4 CDK5 CTNNB1 EIF4G1 PTK2B GSK3B ICAM1 NGF NTF3 PIK3R2 RELN RASA1
SLC12A3 TRPC1 TRPC4 TRPC5 TSC1 NR1H2 RGS6 SV2A PANX1 TESC SLC12A5 NEUROG2 WDR59 MIR323A C20orf181
